# increased renal glomerular filtration rate

Organism: Mus musculus
Source: Mouse Genome Informatics, Mammalian Phenotype annotations of single-gene genotypes

greater than the normal volume of water filtered out of the plasma through glomerular capillary walls into the Bowman's capsule per unit time

Genes whose perturbation gives this phenotype (8):
- Ptgs1 (prostaglandin-endoperoxide synthase 1): Ptgs1<tm1Unc>/Ptgs1<tm1Unc> PMID:15883230
- Ermp1 (endoplasmic reticulum metallopeptidase 1): Ermp1<em1Gjom>/Ermp1<+> PMID:39873175
- Slc4a5 (solute carrier family 4, sodium bicarbonate cotransporter, member 5): Slc4a5<tm1.1Boet>/Slc4a5<tm1.1Boet> PMID:22082831
- Umod (uromodulin): Umod<tm1Kuma>/Umod<tm1Kuma> PMID:24324041
- Ins2 (insulin II): Ins2<Akita>/Ins2<Akita> PMID:22297672; Ins2<Akita>/Ins2<+> PMID:22297672
- Parp1 (poly (ADP-ribose) polymerase family, member 1): Parp1<tm1Zqw>/Parp1<tm1Zqw> PMID:15494543
- Cybb (cytochrome b-245, beta polypeptide): Cybb<tm1Din>/Y PMID:14718366
- Mas1 (MAS1 proto-oncogene, G protein-coupled receptor): Mas1<tm1Bdr>/Mas1<tm1Bdr> PMID:19262461

Identifier: MP:0005527
Synonyms: increased GFR; increased kidney glomerular filtration rate
Parent terms: is a abnormal renal glomerular filtration rate
